MAPK4 IDG kinase ARCHS4 coexpression
Homo sapiens, Enrichr library ARCHS4 IDG Coexp

Set type: genes whose expression correlates most with the named gene across public RNA-seq samples
Resource: http://amp.pharm.mssm.edu/archs4

Genes (299):
ABAT, ABCA2, ABR, ADAM11, ADAM22, ADCY1, ADCY5, ADGRB2, ADGRL1, ADORA1, AGAP1, AGAP2, AIFM3, AK5, ANK2, ANKRD24, APBA1, APBB1, APLP1, ARHGDIG, ARHGEF25, ARHGEF4, ARNT2, ASPNAT, ASTN1,
ATP1A2, ATP1A3, ATP1B2, ATP2B2, ATP2B3, ATP9A, B3GAT1, B4GAT1, BMERB1, BRSK1, BRSK2, BSN, CA11, CABP1, CACNG3, CACNG7, CADM2, CADM3, CADM4, CALM1, CALM3, CALN1, CALY, CAMK2A, CAMK2B,
CAMK2N1, CAMKK2, CARNS1, CASKIN1, CDH22, CDK18, CDK5R2, CEND1, CERS1, CHD5, CHN1, CHRM1, CHST1, CLIP3, CLSTN1, CLSTN3, CNKSR2, CNP, CNTNAP1, CORO2B, CPLX1, CPLX2, CRTC1, CSPG5, CTIF,
CTNND2, DAAM2, DBNDD2, DDN, DIRAS1, DIRAS2, DKK3, DLG2, DLG4, DLGAP1, DLGAP3, DNAJB2, DNAJC6, DNM1, DOCK3, DTNA, DUSP8, ENHO, ENO2, EPB41L1, ETNPPL, FAIM2, FAM131B, FAM163B, FAM168A,
FAM219A, FBXO2, FGF1, FRRS1L, GABBR1, GABRA1, GABRD, GABRG1, GALNT17, GAS7, GDF1, GDI1, GFAP, GNAO1, GNG7, GPR158, GPR37L1, GPRC5B, GRIN1, GRIN2C, GRM4, GRM5, HAPLN2, HCN2, HPCA,
HPCAL4, IDS, IGSF8, IQSEC2, IQSEC3, JPH3, JPH4, KBTBD11, KCNA1, KCNA2, KCNH1, KCNH3, KCNJ10, KCNJ4, KCNJ9, KCNQ2, KCNS1, KCNT1, KIAA0513, KIAA1549L, KIF1A, KIF1B, KIF3C, KIF5A, KIFC2,
KNDC1, LCNL1, LGI3, LHFPL4, LMTK1, LMTK3, LONRF2, LRTM2, LYNX1, MAG, MAP1A, MAP3K10, MAPK8IP1, MAPK8IP2, MAPRE3, MAPT, MBP, MCF2L, MGAT5B, MOBP, MOG, MT3, MTSS2, MTURN, NACC2,
NAPB, NCDN, NCS1, NDRG2, NDRG4, NFASC, NGEF, NPTX1, NPTXR, NRGN, NRXN2, NTRK2, NXPH3, NYAP1, OLFM1, OLFM2, OPCML, PACSIN1, PALM, PAQR6, PCDHGC3, PCDHGC5, PCSK1N, PDXP, PDZD4,
PHF24, PHYHIP, PIP4K2B, PITPNM3, PKD1, PLEKHB1, PLXNB3, PMP2, PNMA8B, PPFIA4, PPP2R2C, PPP3R1, PRKAR1B, PRKCZ, PRR18, PRRT1, PRRT2, PSD, PSD2, PSD3, PTGDS, PTPN5, RAB3A, RAB6B, RAP1GAP,
RAPGEF4, RAPGEF5, RASGRF1, RBFOX1, RIMS3, RIMS4, RP5-1187M17.10, RPH3A, RUNDC3A, SCAMP5, SCD5, SCN2A, SCN2B, SCN3B, SCN4B, SEPTIN3, SEPTIN4, SEPTIN5, SEPTIN8, SFXN5, SH3GL2, SHC3, SLC12A5, SLC17A7, SLC1A2,
SLC22A17, SLC25A18, SLC25A23, SLC6A17, SLC6A7, SLC8A2, SMIM10L2A, SNAP25, SNAP91, SNCB, SNPH, SPARCL1, SPTAN1, SPTBN4, SRCIN1, ST8SIA3, STMN3, STX1B, STXBP1, SULT4A1, SV2A, SV2B, SYN1, SYN2, SYNGR1,
SYP, SYT1, SYT11, TEF, THRA, TMEM130, TMEM151A, TMEM151B, TMEM278, TMEM59L, TMOD2, TOM1L2, TRIM9, TSPAN7, TTBK1, TUBB4A, UNC13A, UNC5A, VAMP2, VSNL1, VXN, WASF3, YWHAH, ZNF365
